Gene class: Oxygen transport
Species: Homo sapiens
Database: Human Protein Atlas

Genes (11):
- HBE1 (hemoglobin subunit epsilon 1)
- MB (myoglobin)
- HBZ (hemoglobin subunit zeta)
- HBA2 (hemoglobin subunit alpha 2)
- HBG2 (hemoglobin subunit gamma 2)
- HBA1 (hemoglobin subunit alpha 1)
- HBQ1 (hemoglobin subunit theta 1)
- HBM (hemoglobin subunit mu)
- HBB (hemoglobin subunit beta)
- HBD (hemoglobin subunit delta)
- HBG1 (hemoglobin subunit gamma 1)
